Disease: retinitis pigmentosa 32
Species: Homo sapiens
Database: Rat Genome Database disease ontology annotations
Description: A retinitis pigmentosa that has material basis inhomozygous mutation in the CLCC1 gene on chromosome 1p13.
Identifier: DOID:0110355
Synonyms: RP32
Parent terms: is a retinitis pigmentosa
Evidence codes: EXP inferred from experiment; IAGP association of genotype and phenotype

Genes annotated directly (1):
- CLCC1 (chloride channel CLIC like 1): EXP from CTD; IAGP from OMIM; IAGP from ClinVar PMID:16189710
